microRNA: gga-miR-32-3p
Species: Gallus gallus
Database: miRDB v6.0
Method: targets predicted by MirTarget, scored from 50 to 100; a score above 80 is most likely real

Predicted targets, score 80 to 90 (64):
- ADAMTS3 (ADAM metallopeptidase with thrombospondin type 1 motif 3)
- ANKFY1 (ankyrin repeat and FYVE domain containing 1)
- ANLN (anillin actin binding protein)
- BRI3 (brain protein I3)
- BTAF1 (B-TFIID TATA-box binding protein associated factor 1)
- CACNB2 (calcium voltage-gated channel auxiliary subunit beta 2)
- CCN3 (cellular communication network factor 3)
- CEP135 (centrosomal protein 135)
- CSF1R (colony stimulating factor 1 receptor)
- DLG5 (discs large MAGUK scaffold protein 5)
- DOK6 (docking protein 6)
- DPY19L3 (dpy-19 like 3 (C. elegans))
- EGFR (epidermal growth factor receptor)
- ETV1 (ETS variant 1)
- FAM49B (family with sequence similarity 49 member B)
- GLCCI1 (glucocorticoid induced 1)
- GRB10 (growth factor receptor bound protein 10)
- GZMK (granzyme K)
- HACE1 (HECT domain and ankyrin repeat containing E3 ubiquitin protein ligase 1)
- HGF (hepatocyte growth factor)
- ITSN2 (intersectin 2)
- KAZN (kazrin, periplakin interacting protein)
- KIF20A (kinesin family member 20A)
- LOC424109 (alpha-aspartyl dipeptidase)
- LOC768416 (uncharacterized LOC768416)
- MAP4K3 (mitogen-activated protein kinase kinase kinase kinase 3)
- MAPRE2 (microtubule associated protein RP/EB family member 2)
- MED21 (mediator complex subunit 21)
- MOXD1 (monooxygenase DBH like 1)
- MYRIP (myosin VIIA and Rab interacting protein)
- NDNF (neuron-derived neurotrophic factor)
- NR4A3 (nuclear receptor subfamily 4 group A member 3)
- NRIP2 (nuclear receptor interacting protein 2)
- NSUN7 (NOP2/Sun RNA methyltransferase family member 7)
- PDE6C (phosphodiesterase 6C)
- PDLIM5 (PDZ and LIM domain 5)
- PPP2R5C (protein phosphatase 2 regulatory subunit B'gamma)
- PREPL (prolyl endopeptidase-like)
- PRR14L (proline rich 14-like)
- RAB4A (RAB4A, member RAS oncogene family)
- RBM38 (RNA binding motif protein 38)
- RBP1 (retinol binding protein 1)
- RGS10 (regulator of G-protein signaling 10)
- RMI1 (RecQ mediated genome instability 1)
- RPP40 (ribonuclease P/MRP subunit p40)
- SALL1 (spalt like transcription factor 1)
- SEPTIN11 (septin 11)
- SLC7A13 (solute carrier family 7 member 13)
- SMIM15 (small integral membrane protein 15)
- SNCA (synuclein alpha)
- SPTBN1 (spectrin beta, non-erythrocytic 1)
- ST18 (ST18, C2H2C-type zinc finger)
- STAG2 (stromal antigen 2)
- TFG (TRK-fused gene)
- TLDC1 (TBC/LysM-associated domain containing 1)
- TMEM150C (transmembrane protein 150C)
- TRMT13 (tRNA methyltransferase 13 homolog)
- TTC17 (tetratricopeptide repeat domain 17)
- TTK (TTK protein kinase)
- TUBB1 (tubulin beta 1 class VI)
- UBE2D1 (ubiquitin conjugating enzyme E2 D1)
- UBL3 (ubiquitin like 3)
- UNC80 (unc-80 homolog, NALCN activator)
- YAF2 (YY1 associated factor 2)

Predicted targets, score 90 to 100 (21):
- AP3S1 (adaptor related protein complex 3 sigma 1 subunit)
- B4GALT6 (beta-1,4-galactosyltransferase 6)
- BTBD10 (BTB domain containing 10)
- C21orf91 (C21orf91 homolog)
- CNTNAP4 (contactin associated protein 4)
- GAS2L2 (growth arrest specific 2 like 2)
- GFM2 (G elongation factor mitochondrial 2)
- GJC2 (gap junction protein gamma 2)
- KHDRBS3 (KH RNA binding domain containing, signal transduction associated 3)
- LATS1 (large tumor suppressor kinase 1)
- MAP3K1 (mitogen-activated protein kinase kinase kinase 1)
- PPAT (phosphoribosyl pyrophosphate amidotransferase)
- PRMT1 (protein arginine methyltransferase 1)
- RAB18 (RAB18, member RAS oncogene family)
- RGS4 (regulator of G-protein signaling 4)
- SEPSECS (Sep (O-phosphoserine) tRNA:Sec (selenocysteine) tRNA synthase)
- SLAIN1 (SLAIN motif family member 1)
- SNX27 (sorting nexin family member 27)
- TLE4 (transducin like enhancer of split 4)
- TPX2 (TPX2, microtubule nucleation factor)
- VSTM2A (V-set and transmembrane domain containing 2A)

Transcript models since retired from RefSeq, score 80 or more (39):
- XM_004940506
- XM_015285037
- XM_015282589
- XM_015284940
- XM_015276310
- XM_425395
- XM_004940502
- XM_004940510
- XM_004941226
- XM_015293289
- XM_422773
- XM_015282590
- XM_015288909
- XM_015278204
- XM_015278205
- XM_015275322
- XM_004940041
- XM_015284937
- XM_015284942
- XM_420736
- XM_015293418
- XM_015287736
- XM_004940501
- XM_015281400
- XM_004940040
- XM_015293337
- XM_015288010
- XM_015278214
- XM_015276371
- XM_015284939
- XM_015293371
- XM_015284941
- XM_015284938
- XM_004940500
- XM_015276304
- XM_015277235
- XM_015272565
- XM_004940505
- XM_015276370
